NOTO (notochord homeobox)
Homo sapiens, ChEA3 tissue library, circulatory

Content: genes co-expressed with the factor in samples of this tissue

Co-expressed genes (300):
C1orf210, RP11-624J6.2, NUFIP1P1, CYP8B1, CALHM1, RP11-1348G14.1, PRR27, SHC1P2, CTB-134H23.3, IL40, GP2, WBP2NL, CCDC198, NANOGP1, CXCR2, AC069542.1, MAP1LC3C, BOLA2P2, BRDT, OTUD6A, NIFKP4, CTC-539A10.7, RP11-730A19.5, USP29, LRRD1,
FFAR4, RPS12P26, MSANTD1, CPHL1P, INGX, G6PC1, ESRRB, PTK6, RPS6P20, GLB1L2, LRRC36, RP11-124D2.7, CFAP206, NPAP1P2, ARHGAP42P4, MATK, PIWIL2, HOATZ, STX1B, TERB2, CHRNB4, ZNF90P3, KNG1, RP11-333E13.4, RP1-34L19.1,
CEP164P1, ARL5C, CDH3, FADS6, RP11-270M14.1, DNAJC28, SWSAP1, ZNF843, AC019109.1, RP11-350G24.2, AC016712.1, HSPB9, DNAJC5B, MTND1P10, CTD-3105H18.14, LGSN, TMEM169, GSTT4, RP11-244J10.1, GLRA1, CRIPTO, LRRC34, SIGLEC14, RPS11P6, RASGRP4,
CCNI2, DNAJB7, SRCIN1, CTC-543D15.1, AL356289.1, B3GAT2, CHST9, PCDH11X, RP5-961K14.2, RP11-58E21.1, OR1AB1P, XKR5, RSPH10B2, HSPE1P10, IPO5P1, RSPH10B, ZNF321P, ODAPH, RP11-451G4.2, AGBL2, C8orf44, PNLIPRP1, PRLHR, CLEC4C, MAGIX,
NLRP12, RP11-2I17.1, CDC42SE2, TCAM1P, RHBG, MKRN9P, CRADD, RP5-859M6.1, MISFA, WDR93, RIMS2, CFAP107, HNRNPA1P40, ANKRD62, DCDC1, HSD17B13, TPTE2P6, RP11-849F2.10, FAM9B, DPPA2, RBMY2FP, TMEM17, SLC19A4P, PCDHA10, RP11-43P5.1,
RP11-428G5.7, TMEM150B, AC129778.2, SYT5, USP12PX, NPM1P11, ADARB2, MORN3, AC016582.2, AC138517.6, RP11-339B9.1, ZNF670, SEC14L3, MAPT, PARD6G, MTFMT, RP11-244N20.7, NKPD1, IAPP, ATP8B3, PGCKA1, AC136616.1, PRKCQ, APOF, RPL7P20,
RAB6D, CYP4F62P, FLG2, PCDHB11, RP11-804M7.1, IGHVII-20-3, RPL21P127, CDC42P4, HERPUD2, SFT2D3, RP11-515E23.1, MYO15A, MTND6P3, HAP1, ADGRD2, MTND4P30, RP11-266I3.1, CTRC, RP11-428P16.3, SETP9, RP11-290L1.4, RP11-8J23.1, AL590762.6, NANOS1, CPB1,
PCSK2, BMS1P13, RRN3P3, PPP1R27, RP11-613F7.1, GRAMD2A, MCOLN2, AC025335.1, RPL21P121, SCGB2A2, SUMO1P2, CTD-2325K12.1, CRB2, VAX1, SETP16, SLC25A51P3, ARL6IP1P1, KHDRBS2, BUB1B-PAK6, PAK5, RP11-40G16.1, LY6G5C, AC083899.1, CTD-2060C23.1, ZNF726,
FOXI2, RPL31P58, CTD-2515H24.1, RBFOX3, CDC42P3, NBEAP1, WDR97, RP11-255B23.1, CBX1P1, ZNF962P, RAB39A, FMO3, APOBEC3D, NUTF2P2, COX16, RP11-583F2.1, CDC20B, AC009065.1, OSTCP1, RBM22P2, RP11-680E19.1, LRRC19, AC018463.4, RPL7P32, GALNT9,
CTC-512J14.7, LINC03042, GPX1P2, BMS1P9, TM4SF20, LEKR1, NUGGC, GPR61, RP11-324H7.1, TAT, METTL21EP, FUT2, YWHAQP5, SETP4, FSCN1P1, ACTBP8, HYKK, ZNF490, LANCL3, RNF222, BCL11A, IZUMO1, UNC79, LYPD5, CCDC126,
EPHA1, PTMAP5, C20orf144, PP2D1, PROM2, CTD-2290C23.2, CACNA1A, KCNJ3, CATSPERG, RP11-292B8.2, RPSAP26, PAICSP1, CTD-2192J16.17, GCNT7, MPZL3, SLC10A1, WIPF3, NCR1, RP11-365F18.3, BCL2L15, BMS1P11, ATP1A4, GNG4, AC002310.17, HNRNPKP3,
RP11-848P1.9, CORO2A, GCNT3, ACTG1P21, RP11-358L22.2, CDC27P1, RLIMP2, DNAAF1, LRRIQ1, WDR83, FUT2BP, RP11-454F8.2, TMEM105, RP11-44D5.1, ACTBP11, DOC2A, GABRG3, SCN3B, MTCO2P22, HMGB1P39, IZUMO2, LRTM3, WDR17, PHF7, FGD5P1
